# polycystic liver disease 3

Organism: Rattus norvegicus
Source: Rat Genome Database disease ontology annotations
Evidence codes: ISO sequence orthology

A liver disease characterized by the development of multiple liver cysts that usually becomes apparent in adulthood that has material basis in heterozygous mutation in the ALG8 gene on chromosome 11q14.

Genes annotated directly (1):
- Alg8 (ALG8, alpha-1,3-glucosyltransferase): ISO from OMIM; ISO from ClinVar PMID:16199547

Identifier: DOID:0060976
Synonyms: PCLD3; polycystic liver disease 3 with or without kidney cysts
Parent terms: is a polycystic liver disease
